Gene list: TRIB2
Species: Homo sapiens
Database: Enrichr library BioPlex 2017
Set type: proteins that physically interact with the named protein or belong to its complex
Resource: http://bioplex.hms.harvard.edu/

Genes (14):
- BDH2 (3-hydroxybutyrate dehydrogenase 2)
- COP1 (COP1 E3 ubiquitin ligase)
- DET1 (DET1 partner of COP1 E3 ubiquitin ligase)
- GSTA4 (glutathione S-transferase alpha 4)
- HSPD1 (heat shock protein family D (Hsp60) member 1)
- ISCA1 (iron-sulfur cluster assembly 1)
- KCTD21 (potassium channel tetramerization domain containing 21)
- KIAA1217 (KIAA1217)
- POTEF (POTE ankyrin domain family member F)
- RPTOR (regulatory associated protein of MTOR complex 1)
- STK40 (serine/threonine kinase 40)
- TFAP4 (transcription factor AP-4)
- TRIB1 (tribbles pseudokinase 1)
- UBE2E1 (ubiquitin conjugating enzyme E2 E1)
